# ZNF630 (zinc finger protein 630)

Organism: Homo sapiens
Source: ChEA3 tissue library, osteoblast
Content: genes co-expressed with the factor in samples of this tissue

Co-expressed genes (300):
FAN1, ADCY6, ZNF248, SUPT7L, EIF4A2, MARCHF6, RP11-295P9.13, UBXN4, POLG2, ZNF251, HERC2P2, ZNF211, DMTF1, ZNF182, EXD2, DCAF8, ACAD11, RP11-419C5.2, OGT, ZNF154, ADAMTS10, PPIEL, SAXO4, IZUMO4, TTC17,
ZNF577, ZDHHC17, RRN3P1, SPIN3, ZNF662, BEST4, RBM5, ZNF671, ZNF10, CD27, SRSF11, RNF103, POGLUT1, PAN2, RPL9P29, KIAA0319L, CCNL2, DCAF5, ZNF337, PON2, ZSCAN26, ADCY10P1, ZFC3H1, FHIP1B, DGKA,
CCDC146, CH17-258A22.4, GABRE, GPBP1L1, FAM219B, GABBR1, N4BP1, FBXO9, SLC16A8, GOLGA6L5P, POGZ, ITFG1, OVGP1, ZNF140, SMARCD3, AF011889.5, GORAB, RP5-1042K10.12, TRO, OGA, INHA, PRPF39, ZNF354A, AKAP10, BTRC,
BIVM, ZNF862, TBC1D3P5, ADAMTS13, FNBP4, CD46, PJVK, CCNT2, RBM48, CCDC120, TM9SF4, ZNF302, TRMT13, PTPRM, TM2D3, ZNF404, GLT8D1, RP11-561B11.2, CTD-2623N2.3, STX16, NDFIP1, PSEN1, INTS3, AHSA2P, APBB3,
ZNF767P, OSBPL7, MSL1, ZMAT3, COLQ, CATSPERE, CSAD, RXRB, BTN2A3P, TSSK4, RPS4XP16, MTERF2, KIAA0753, TIAL1, GSTA4, UBE2FP3, ZNF224, LUC7L, RHBDL1, NXF1, ZNF84, TBC1D3B, TNFRSF25, RNF207, ZFP3,
TTC13, RNF146, ZNF692, SEC31B, CCDC80, ZNF561, MMP25, RNPC3, RBM6, LANCL1, IFNAR1, ATAT1, ZNF418, NRBP2, LDLRAD2, LRSAM1, ZFP90, ANGEL1, CALML6, ZNF160, DTX3, GCNA, RP11-949J7.8, NR2C1, NUB1,
CRIPAK, FHL1, CDC16, ZNF605, ABCC5, AFTPH, ZNF540, RP4-800G7.2, CRYGS, RRM2B, TM9SF2, IL18BP, TTC14, ZNF134, ZNF655, KMT5B, PRMT2, MCL1, RAD52, GTF2IP1, TIA1, ZBTB48, ZNF204P, RBM39, RP11-848P1.9,
RP11-114F3.5, LYG1, PNISR, ZFP2, SLC38A2, FEM1B, METTL14, TRAF1, PREPL, CLK2, AFF3, COG3, PLAGL1, ZNF334, ZMYM5, MTMR11, MYSM1, MTFR1L, TRIM52, RNF19A, ZBED5, IFT80, AMZ2P1, CAMTA2, MBD1,
NEK9, NAPSA, KLHDC1, ATP2C1, TP53INP1, TNFRSF10B, ATP6AP2, CEACAM19, MZF1, PARP6, SLC23A1, ZKSCAN8, UNC50, SH3YL1, CLDN12, GBA2, ARPC4-TTLL3, ABCD1, RP11-33O4.2, OVCH2, MOSMO, MED23, MAN2C1, AC138969.4, PPP4R1L,
WDR48, NPR2, BTBD19, SLC12A4, AC063976.7, CPEB2, ZNF420, ZNF449, SS18, SLC35A1, WDR11, ZNF615, GPR135, DAAM1, RBP5, OCLM, MUC1, SLC46A3, RIMKLB, FBN1, KIF3A, TMEM175, GPX8, WBP1L, LHX4,
EOGT, S100A1, HEG1, RP11-411B6.6, C2orf66, LTBP3, IST1, GTF2I, TMEM165, EXOG, GOLGA8B, NAPEPLD, IFITM10, PLEKHA1, ZNF783, BAMBI, THBS3, MAN2A2, INCA1, RNF139, ZNF287, CAPN7, USP48, CAPRIN2, AASDH,
SOS1, WDR27, LENG8, VPS13A, TUFT1, AGAP4, ZNF112, ETFDH, TRIM22, MASP2, RP11-793H13.10, GLS, RAB2B, TUBE1, SLC25A27, BCLAF3, C8G, DPY19L4, TSTD2, PLEKHG5, AC008746.5, RP11-795F19.5, ZRANB2, GNB3, ITM2B
